Organism: Rattus norvegicus
Source: miEAA, GO Annotations indirect mature

microRNAs (2):
- rno-miR-378a-3p
- rno-miR-378a-5p

microRNA set: negative regulation of protein K48-linked ubiquitination (GO:0061944)
